# LoVo

Organism: Homo sapiens
Source: Enrichr library DepMap WG CRISPR Screens Broad CellLines 2019
Set type: genes whose CRISPR knockout reduces the fitness of a cancer cell line
Resource: https://depmap.org/

Genes (322):
PRR22, SAA1, UBE2S, LRIF1, ACSL3, DNAJA1, PLGLB2, ZP3, RPUSD4, OXSM, OR7G2, INTS12, C1orf74, KHSRP, CD68, UPF3A, OXA1L, GPI, TMEM167A, JOSD1, RPL13A, STRN3, GTSE1, BRAF, EIF3J,
CTBP2, VPS54, TEKT2, MRPS30, MRPL48, PTAR1, KCNA10, VPS16, GCFC2, SLC3A2, LTF, MED27, GPAT2, RRAGD, RPE65, TWF1, KIF26A, VTI1B, RAPGEF1, CASC3, NFE2L3, JUN, MTRNR2L1, CDK4, SLX9,
P2RY12, CD2BP2, CYP26A1, HMBS, PALM3, H3C8, FBXO47, MDM2, EEF1E1, MBNL1, FRG1, DHX29, RREB1, UMPS, PGAP2, EAPP, AVEN, GFPT1, TM2D3, XYLT2, LEPR, DNAJC13, WDR83OS, MEN1, VAV2,
EED, RAB10, JUNB, TMEM97, EFR3B, AMER2, UBIAD1, BICD2, TSC22D2, TXNDC9, ABT1, LIN7C, TF, SMUG1, EBI3, RPP25L, LARP4, CIMIP2A, H2BC18, KRAS, ARHGEF7, TAF4, UCHL5, MRPL23, CENPP,
MAPKAP1, PSPC1, STK11, PALB2, NSRP1, SCAF4, UBE2C, KIF18B, SLC2A1, RPIA, ARID3A, C10orf95, KDM1A, ADAT3, UGP2, USP38, TBC1D28, DLGAP3, SP2, RHBDF1, CSDE1, RRAGA, GATC, KLHL7, C12orf56,
MAFK, EPC1, GUCA2A, OTX1, ASF1B, NPC1L1, C11orf65, POLE3, NIPBL, DPH5, ILK, KRTAP10-9, HOXA10, MYG1, SPOCD1, TRIP13, HOXC4, CTU1, SET, CARS2, KRTAP9-2, SPTSSA, WWTR1, MRM2, ITGAV,
COMMD8, SRRD, VPS72, TRMT1, KDSR, RBM4, LIN52, TRUB2, CTNNB1, AMBRA1, FOXN4, BCAN, TRIT1, RPS26, CEP97, PLEKHN1, BRAT1, FIG4, TRMT6, TREML2, ADNP, SCRT1, WDR83, FAAP20, TXNDC17,
GNPNAT1, DPPA2, DNAJB6, EMC6, DNAJB13, ATP5F1A, EP300, UXS1, SPDYE1, POLR1G, TULP1, PIK3CB, TXN2, MOK, FOSL1, KXD1, YAP1, CHTOP, USE1, BIRC6, DNASE2, FUBP1, ELMO2, SREBF1, MRPS15,
DMKN, TEFM, CTSO, FEM1A, KCTD10, SAMD4A, LPAR2, MRPS28, TNS3, LARP1, BRD2, TCF7L2, PABIR1, LACTB, NDUFB7, PDCL, ZNF174, RNF103, TIPARP, SNAPIN, CEP55, SDF2L1, UQCC1, TEX22, UQCC3,
SGPP1, STN1, DIDO1, HIF1AN, DERL2, ACD, TRNAU1AP, OPA1, DNM1, PSD4, TM2D2, TRIM28, NXT1, DDX28, KCNJ4, SSB, FDX2, OR2A1, RBX1, UBE4B, PTMA, ELAVL1, RTN3, SLC35B2, UQCC2,
PRPF39, ACTR5, KAT7, FIS1, PMM2, RELA, NMNAT1, RIC8A, SPICE1, COA6, NGLY1, BEND3, PRAMEF5, CDRT15P3, DYNLT1, PSME2, RRAD, LIMS1, MGAT1, MAPK1, BRD1, H2BC15, TCP10L, COG6, MZF1,
GATAD2A, ENSA, GLRX3, KRTDAP, TAPT1, CCDC43, COPS9, H4C12, CTDNEP1, OGFOD1, FZR1, SKIC3, ATXN7L3, PRP4K, TAP1, CYP4F11, BORCS8, SUCO, ZNF469, ST13, ACTG1, TSLIG1, ARPC2, RPL22L1, KLF7,
THUMPD1, DPPA3, DPY30, PFDN4, SMARCA4, RPUSD3, C21orf58, MED24, REXO2, SGCE, ELP4, ARMC6, LENG1, APC, CIROZ, MRPL46, KLF5, ATG9A, CCDC144A, COMMD3, TMEM127, PARN
